Organism: Homo sapiens
Source: Enrichr library GO Biological Process 2026
Set type: genes annotated to a Gene Ontology biological process
Resource: http://www.geneontology.org/

Genes (26):
HS3ST3B1, HS3ST2, B3GNT3, TGDS, B3GNT6, B3GNT4, GCNT2, B3GNT9, HS3ST3A1, B3GAT3, B3GALT6, EXT2, HS3ST1, B4GALT7, GALNT5, HAS1, EXT1, PXYLP1, XYLT2, B3GNT8, UXS1, UGDH, XYLT1, B3GNT2, HEXA,
B4GAT1

Gene set: Aminoglycan Biosynthetic Process (GO:0006023)
